Organism: Xenopus tropicalis
Source: Alliance of Genome Resources disease annotations
Evidence codes: IEA electronic annotation

Associated genes (1):
- col9a1 (collagen, type IX, alpha 1): implicated via orthology, IEA based on COL9A1 (Hsa)

Disease: multiple epiphyseal dysplasia 6
A multiple epiphyseal dysplasia due to collagen 9 anomaly that has material basis in heterozygous mutation in the COL9A1 gene on chromosome 6p13.
Identifier: DOID:0070301
Synonyms: EDM6
Parent terms: is a autosomal dominant disease; is a multiple epiphyseal dysplasia due to collagen 9 anomaly
